Relations of Homo sapiens KCTD3 in curated interaction databases, through Pathway Commons

KCTD3 interacts with ACE2 (BioGRID) [PMID 37499664]; AFDN (IntAct/BioGRID) [PMID 27173435]; AGAP1 (IntAct/BioGRID) [PMID 27173435]; AHCY (IntAct) [PMID 28877994]; ANKRD34A (IntAct/BioGRID) [PMID 27173435]; ARIH1 (IntAct/BioGRID) [PMID 27565346, 28514442, 33961781]; ARRB1 (IntAct/BioGRID) [PMID 17620599]; ASPSCR1 (IntAct/BioGRID) [PMID 28514442, 33961781]; BAG2 (BioGRID) [PMID 33961781]; BAIAP2 (IntAct/BioGRID) [PMID 27173435]; BCAR1 (BioGRID) [PMID 33001583]; BMI1 (IntAct/BioGRID) [PMID 34316702]; CAMSAP2 (IntAct/BioGRID) [PMID 27173435]; CARNMT1 (IntAct/BioGRID) [PMID 26186194, 28514442, 33961781]; CBY1 (IntAct/BioGRID) [PMID 27173435]; CDC25B (IntAct/BioGRID) [PMID 27173435]; CDC25C (IntAct/BioGRID) [PMID 27173435]; CDC42 (BioGRID) [PMID 31871319]; CDK16 (IntAct/BioGRID) [PMID 27173435]; CEP170 (IntAct) [PMID 35709258]; CEP97 (BioGRID) [PMID 30404837]; CFTR (IntAct) [PMID 36012204]; CGN (IntAct/BioGRID) [PMID 27173435]; CHEK1 (IntAct/BioGRID) [PMID 27173435]; COPS5 (IntAct/BioGRID) [PMID 21145461].
KCTD3 interacts with COPS6 (IntAct/BioGRID) [PMID 19615732]; CRTC1 (IntAct/BioGRID) [PMID 27173435]; CRTC2 (IntAct/BioGRID) [PMID 27173435]; CRTC3 (IntAct/BioGRID) [PMID 27173435]; CSNK1A1 (IntAct/BioGRID) [PMID 27173435]; CTTN (IntAct) [PMID 28877994]; CUL3 (IntAct/BioGRID) [PMID 21145461, 28514442, 33961781, 34591642, 34878901, 35563538]; CWC25 (IntAct/BioGRID) [PMID 27173435]; DACT3 (IntAct/BioGRID) [PMID 27173435]; DCLK1 (IntAct/BioGRID) [PMID 27173435]; DCP1A (IntAct/BioGRID) [PMID 27173435]; DCP1B (IntAct/BioGRID) [PMID 27173435]; DCUN1D1 (IntAct/BioGRID) [PMID 21145461]; DCUN1D2 (BioGRID) [PMID 33961781]; DENND1A (IntAct/BioGRID) [PMID 27173435]; DENND4A (IntAct/BioGRID) [PMID 27173435]; DENND4C (IntAct/BioGRID) [PMID 27173435]; DEPDC1B (IntAct/BioGRID) [PMID 27173435]; DNAJA2 (BioGRID) [PMID 33961781]; DNAJB2 (BioGRID) [PMID 26186194, 33961781]; EDC3 (IntAct/BioGRID) [PMID 27173435]; EGLN3 (IntAct/BioGRID) [PMID 26972000]; EIF4E2 (IntAct/BioGRID) [PMID 27173435]; EPN3 (IntAct/BioGRID) [PMID 26186194, 28514442, 33961781]; ESR1 (IntAct/BioGRID) [PMID 31527615].
KCTD3 interacts with ESR2 (BioGRID) [PMID 29509190]; FAM110A (IntAct/BioGRID) [PMID 27173435]; FAM110B (IntAct/BioGRID) [PMID 27173435]; FAM53C (IntAct/BioGRID) [PMID 27173435]; FBLIM1 (BioGRID) [PMID 33961781]; FGD6 (IntAct/BioGRID) [PMID 27173435]; FGFR4 (IntAct/BioGRID) [PMID 35384245]; FHL3 (IntAct/BioGRID) [PMID 26186194, 28514442, 33961781]; GAB2 (IntAct/BioGRID) [PMID 27173435]; GIGYF1 (IntAct/BioGRID) [PMID 27173435]; GIGYF2 (IntAct/BioGRID) [PMID 27173435]; HDAC4 (IntAct/BioGRID) [PMID 27173435]; HDAC5 (IntAct/BioGRID) [PMID 27173435]; HDAC7 (IntAct/BioGRID) [PMID 27173435]; HSPA2 (BioGRID) [PMID 33961781]; HSPB1 (IntAct/BioGRID) [PMID 25277244]; INPP5E (IntAct/BioGRID) [PMID 27173435]; IQGAP1 (IntAct/BioGRID) [PMID 26496610]; KCTD1 (IntAct/BioGRID) [PMID 28514442, 33961781]; KCTD15 (IntAct/BioGRID) [PMID 28514442, 33961781]; KCTD7 (BioGRID) [PMID 33961781]; KIF13B (IntAct/BioGRID) [PMID 27173435]; KIF1B (IntAct/BioGRID) [PMID 27173435]; KIF1C (IntAct/BioGRID) [PMID 27173435]; KLC3 (IntAct/BioGRID) [PMID 27173435].
KCTD3 interacts with KSR1 (IntAct/BioGRID) [PMID 27173435]; LARP1 (IntAct/BioGRID) [PMID 27173435]; LIMA1 (IntAct/BioGRID) [PMID 27173435]; LMO7 (IntAct/BioGRID) [PMID 27173435]; LPIN3 (IntAct/BioGRID) [PMID 27173435]; LRFN1 (IntAct/BioGRID) [PMID 27173435]; LRRC40 (BioGRID) [PMID 22939629]; LSM8 (BIND/IntAct/BioGRID/HPRD) [PMID 15231747]; MAGI1 (IntAct/BioGRID) [PMID 27173435]; MAML2 (BioGRID) [PMID 27173435]; MAP3K21 (IntAct/BioGRID) [PMID 27173435]; MAPKAP1 (IntAct/BioGRID) [PMID 27173435]; MAST3 (IntAct/BioGRID) [PMID 27173435]; MELK (IntAct/BioGRID) [PMID 27173435]; MICALL1 (IntAct/BioGRID) [PMID 27173435]; MMS19 (BioGRID) [PMID 22678362]; MPPED2 (BioGRID) [PMID 35831314]; MRI1 (BioGRID) [PMID 22939629]; MTFR1L (IntAct/BioGRID) [PMID 27173435]; MTURN (BioGRID) [PMID 33961781]; NADK (IntAct/BioGRID) [PMID 27173435]; NAPA (IntAct) [PMID 28877994]; NAPG (IntAct) [PMID 28877994]; NAV1 (IntAct/BioGRID) [PMID 27173435]; NCOA1 (BioGRID) [PMID 16051665].
KCTD3 interacts with NEDD8 (IntAct/BioGRID) [PMID 21145461]; NF1 (IntAct/BioGRID) [PMID 27173435]; NHERF1 (BioGRID) [PMID 33961781]; NHERF2 (BioGRID) [PMID 33961781]; NPAS1 (BioGRID) [PMID 33961781]; NUDCD1 (IntAct) [PMID 29021621]; OSBPL3 (IntAct/BioGRID) [PMID 27173435]; OSBPL6 (IntAct/BioGRID) [PMID 27173435]; PAK4 (IntAct/BioGRID) [PMID 27173435]; PANK2 (IntAct/BioGRID) [PMID 27173435]; PCMT1 (IntAct/BioGRID) [PMID 26186194, 28514442, 33961781]; PDZK1 (BioGRID) [PMID 28514442, 33961781]; PDZK1P1 (IntAct) [PMID 28514442]; PHGDH (IntAct) [PMID 28877994]; PHLDB2 (IntAct/BioGRID) [PMID 27173435]; PINK1 (BioGRID) [PMID 31300519]; PLEKHA4 (BioGRID) [PMID 31091453]; PLEKHA5 (IntAct/BioGRID) [PMID 27173435, 35952650]; PLEKHA7 (IntAct/BioGRID) [PMID 27173435, 28877994]; PPM1H (IntAct/BioGRID) [PMID 27173435]; PPP1CA (BioGRID) [PMID 29669786]; PTPN13 (IntAct/BioGRID) [PMID 27173435]; PTPN14 (IntAct/BioGRID) [PMID 27173435]; PTPN3 (IntAct/BioGRID) [PMID 27432908, 27880917, 28330616, 28675297]; RAB11FIP2 (IntAct/BioGRID) [PMID 27173435].
KCTD3 interacts with RAD23B (IntAct/BioGRID) [PMID 28514442, 33961781]; RALGPS2 (IntAct/BioGRID) [PMID 27173435]; RASAL2 (IntAct/BioGRID) [PMID 27173435]; RBX1 (BioGRID) [PMID 33961781]; REEP3 (IntAct/BioGRID) [PMID 27173435]; RNASEH2B (IntAct/BioGRID) [PMID 26496610]; RPN1 (IntAct) [PMID 28877994]; RPRD1B (IntAct) [PMID 28877994]; RPSA (IntAct) [PMID 28877994]; RPTOR (IntAct/BioGRID) [PMID 27173435]; RRBP1 (IntAct) [PMID 28877994]; RSPRY1 (IntAct) [PMID 28877994]; RTKN (IntAct/BioGRID) [PMID 27173435]; RYBP (IntAct/BioGRID) [PMID 34316702]; SAFB (IntAct) [PMID 28877994]; SCRN2 (BioGRID) [PMID 26186194]; SDC4 (IntAct) [PMID 28877994]; SEC13 (IntAct) [PMID 28877994]; SEC23A (IntAct) [PMID 28877994]; SEC23B (IntAct) [PMID 28877994]; SEC24C (IntAct) [PMID 28877994]; SEH1L (IntAct) [PMID 28877994]; SEMA7A (IntAct) [PMID 28877994]; SEPHS1 (IntAct) [PMID 28877994]; SEPTIN2 (IntAct) [PMID 28877994].
KCTD3 interacts with SEPTIN7 (IntAct) [PMID 28877994]; SERPINH1 (IntAct) [PMID 28877994]; SET (IntAct) [PMID 28877994]; SETD1A (IntAct) [PMID 28877994]; SF1 (IntAct) [PMID 28877994]; SFPQ (IntAct) [PMID 28877994]; SGF29 (IntAct) [PMID 28877994]; SGTA (IntAct) [PMID 28877994]; SH3GL1 (IntAct) [PMID 28877994]; SH3KBP1 (IntAct/BioGRID) [PMID 19531213, 28877994]; SH3PXD2A (IntAct/BioGRID) [PMID 27173435]; SH3RF3 (IntAct/BioGRID) [PMID 27173435]; SHKBP1 (IntAct/BioGRID) [PMID 28514442, 28877994, 33961781]; SIPA1L1 (IntAct/BioGRID) [PMID 27173435]; SIPA1L3 (IntAct) [PMID 28877994]; SLBP (IntAct) [PMID 28877994]; SMN1 (IntAct) [PMID 28877994]; SMN2 (IntAct) [PMID 28877994]; SMTN (IntAct) [PMID 28877994]; SNRNP70 (IntAct) [PMID 28877994]; SNW1 (IntAct) [PMID 28877994]; SNX27 (BioGRID) [PMID 34315543, 35271311]; SNX9 (IntAct) [PMID 28877994]; SORBS1 (IntAct) [PMID 28877994]; SORBS2 (IntAct) [PMID 28877994].
KCTD3 interacts with SPINT1 (IntAct) [PMID 28877994]; SPSB4 (BioGRID) [PMID 33961781]; SPTAN1 (IntAct) [PMID 28877994]; SPTBN1 (IntAct) [PMID 28877994]; SQSTM1 (IntAct) [PMID 28877994]; SRC (IntAct) [PMID 28877994]; SRGAP2 (IntAct/BioGRID) [PMID 27173435]; SRRM2 (IntAct) [PMID 28877994]; SRRT (IntAct) [PMID 28877994]; SRSF12 (IntAct/BioGRID) [PMID 27173435]; SSR1 (IntAct) [PMID 28877994]; STARD13 (IntAct/BioGRID) [PMID 27173435]; STOML2 (IntAct) [PMID 28877994]; STON2 (IntAct) [PMID 28877994]; STXBP1 (BioGRID) [PMID 22939629]; SYDE1 (IntAct/BioGRID) [PMID 27173435]; TAF1 (BIND) [PMID 12808131]; TANC2 (IntAct/BioGRID) [PMID 27173435]; TBC1D1 (IntAct/BioGRID) [PMID 27173435]; TESK2 (IntAct/BioGRID) [PMID 27173435]; TIAM1 (IntAct/BioGRID) [PMID 27173435]; TRAPPC14 (IntAct/BioGRID) [PMID 28514442, 33961781]; TRAPPC6B (IntAct/BioGRID) [PMID 28514442, 33961781]; TRAPPC9 (IntAct/BioGRID) [PMID 28514442, 33961781]; TRIM25 (BioGRID) [PMID 29117863].
KCTD3 interacts with UBE2M (IntAct/BioGRID) [PMID 28514442, 33961781]; USP13 (IntAct/BioGRID) [PMID 19615732]; USP21 (IntAct/BioGRID) [PMID 27173435]; VIRMA (BioGRID) [PMID 29507755]; WDR83 (IntAct/BioGRID) [PMID 26186194, 28514442, 33961781]; WEE1 (IntAct/BioGRID) [PMID 27173435]; WEE2-AS1 (BioGRID) [PMID 36123327]; XPO1 (BioGRID) [PMID 26673895]; ZBTB21 (IntAct/BioGRID) [PMID 27173435]; ZNF638 (IntAct/BioGRID) [PMID 27173435].